Organism: Homo sapiens
Source: PanelApp Australia gene panels (green: diagnostic grade; amber: borderline; red: low evidence)

Genes on the panel (3):
- AP2S1 (adaptor related protein complex 2 subunit sigma 1): green, (monoallelic; Hypocalciuric hypercalcaemia, type III, MIM# 600740; MONDO:0010926) PMID:23222959 PMID:33729479
- CASR (calcium sensing receptor): green, (monoallelic; Familial hypocalciuric hypercalcemia 1, MONDO:0007791)
- GNA11 (G protein subunit alpha 11): green, (monoallelic; Hypocalciuric hypercalcaemia, type II, MIM# 145981; MONDO:0007792) PMID:23802516 PMID:28833550

Panel: Familial hypocalciuric hypercalcaemia
This panel contains genes associated with familial hypocalciuric hypercalcaemia. It includes genes from the Genomics England PanelApp 'familial hyperparathyroidism or hypocalciuric hypercalcaemia' panel V3.6.
Parent terms: is a Endocrine disorders
